microRNA set: MIR773
Species: Arabidopsis thaliana
Database: miEAA, miRBase Family precursor

microRNAs (2):
- ath-MIR773a
- ath-MIR773b
